PD139580
Homo sapiens, Probes & Drugs

Targets (4):
- F13A1 (coagulation factor XIII A chain): covalent; biochemical pActivity 7.29
- TGM1 (transglutaminase 1): biochemical pActivity 5.62
- TGM2 (transglutaminase 2): biochemical pActivity 6.72
- TGM3 (transglutaminase 3): covalent
